PMC7468443-Data Sheet 10.xlsx-LPS 6H - Control 6h-Unnamed 6 IRF6
Homo sapiens, Enrichr library Rummagene transcription factors

Study: PMC7468443
Set type: gene sets mined from supplementary tables of open-access papers
Resource: https://rummagene.com/

Genes (13):
RSAD2 PPP3CC IL27 IL1B CSF3 CCL3L3 FOSL1 TRIM25 CCL18 MAP3K8 CCL3L1 DHX58 CCL3
